# Allergic bronchopulmonary aspergillosis

Organism: Homo sapiens
Source: Enrichr library Rare Diseases AutoRIF ARCHS4 Predictions
Set type: genes associated with a disease
Resource: https://amp.pharm.mssm.edu/geneshot/

Genes (200):
ACSL1, ADA2, ADAM8, ADCY7, ADGRE2, ADGRE5, ADORA2A, ALOX5, AMPD3, ANXA11, AOAH, AP5B1, APBB1IP, APOBR, APOL6, AQP9, ARAP1, ARHGAP27, ARHGAP30, ARHGAP4, ARHGAP45, ARRB2, BCL3, C1QC, C3AR1,
C5AR1, CASP4, CASP5, CCR1, CCR5, CCRL2, CD14, CD4, CD40, CD53, CD68, CEBPB, CSF1R, CSF2RB, CTSH, CTSS, CTSZ, CXCL16, CYBA, CYBB, CYTH1, CYTH4, DHX58, DOCK2, EFHD2,
EHBP1L1, EHD1, ELF4, ELL, EMILIN2, FCER1G, FCGR2B, FCGRT, FERMT3, FGR, FMNL1, FURIN, GBP2, GMIP, GNAI2, GPR132, GPR84, GPSM3, GRN, HCK, HCLS1, HK3, HLA-A, HLA-B, HLA-DRB1,
HLA-E, ICAM1, IFI30, IFNGR2, IL10RA, IL17RA, IL4R, IL6R, IRF1, IRF5, IRF9, ITGAM, ITGAX, KCNQ1, LAPTM5, LCP1, LCP2, LGALS9, LILRA6, LILRB1, LILRB2, LILRB3, LILRB4, LITAF, LRRC25,
LSP1, LYN, MAN2B1, MAPKAPK2, MGAT1, MOB3C, MPEG1, MVP, MX2, MYD88, MYO1F, MYO1G, MYO9B, NADK, NCF1, NCF1B, NCF1C, NCF2, NCF4, NCKAP1L, NFAM1, NFKB1, NFKB2, NFKBIE, NINJ1,
NLRC5, NOD2, NPL, OGFR, OSCAR, PARP10, PARP12, PARVG, PIK3AP1, PIK3R5, PILRA, PIM3, PLAUR, PLCB2, PLEKHO1, PLEKHO2, PPM1M, PPP1R18, PRKCD, PSAP, PTAFR, PTPN6, PTPRE, RAPGEF1, RASSF5,
RELB, RHOG, RIN3, RNF19B, RPS6KA1, SBNO2, SECTM1, SH3BP1, SIGLEC1, SIGLEC9, SIRPA, SLC15A3, SLC43A2, SLC7A7, SMAP2, SPI1, SQOR, STAT6, STK40, STX11, STXBP2, SUSD6, TAP1, TBXAS1, TCIRG1,
TEP1, TFEB, THEMIS2, TICAM1, TLR2, TLR4, TLR8, TMBIM1, TMEM127, TNFAIP2, TNFRSF14, TNFRSF1B, TNIP1, TOM1, TRAF1, TRIM25, TYMP, TYROBP, UNC93B1, VASP, VAV1, VSIR, WAS, WIPF1, ZC3H12A
